brazilian
Homo sapiens, Harmonizome dataset GeneRIF Biological Term Annotations

Set type: biological term
Association: gene-biological term associations from literature-supported statements describing functions of genes
Measurement: association by literature curation

Genes (257):
SCARB1, MTR, BRCA2, CREBBP, GHRL, HTR2A, PTPN22, FSHR, CFTR, MTHFR, TOR1A, MC1R, MYLIP, CYP17A1, LDLR, HLA-E, FLT3, LPL, GCGR, NLRP1, PRNP, MUTYH, CBS, HFE, CRYGC,
NAT2, ITGAM, SHMT1, EGFR, MBL2, OPTN, LCT, SPINK1, SERPINE1, GIT1, HBB, CETP, IL4, ADIPOQ, ATP1A2, NLRC4, APOE, APOA5, CRYGD, CXCR1, LRP1, APOA4, COL1A1, NKX2-1, ATG16L1,
GSTM1, TRBV18, BRCA1, HBA1, VKORC1, TGIF1, GJB2, ARMS2, IRS1, CYBA, LEP, HP, ATM, HLA-DRB1, TRBV3-1, CYP2A6, DRD4, APOA1, SLC6A3, MECP2, BRAF, SERPING1, ADRB2, ESR2, NR4A2,
EGF, GYPB, FCGR3B, FAS, CDKL5, FASLG, CACNA1A, FGF12, SLC19A1, HLA-B, IL4R, IL6, MMP3, LPA, PLAU, PON2, CD28, CCR5, STAT1, AMELX, VAX1, CYP19A1, IL1R1, GNAS, TMC8,
HNF1A, NR1I3, NOS2, IL23R, CD209, GHR, CDH1, CTLA4, NLRP3, TFR2, TLR2, RXRA, FCGR2A, HLA-C, PLA2G4A, DNMT3B, PRKN, PINK1, TYMP, IL1B, KRAS, HMOX1, BTK, CYP2C19, MLH1,
CNR1, CRYAA, CXCL12, FOXP3, C5, MTRR, IL27, ABCB1, COMT, CSNK1E, PITX2, TLR4, MMP9, UCP1, CXCR2, RET, SLC26A4, SLC2A1, CLCN1, TCN1, MEN1, PRSS1, TPMT, NOD2, IFNG,
BSCL2, CIITA, KEL, VDR, DSPP, KDM5C, TCF7L2, BHMT, GIGYF2, TXNIP, CYP3A4, CHEK2, LRRK2, GCK, APP, CCR2, TNFSF13B, TGFBI, AGER, GNB3, GJA1, BTD, TG, TAF1, ZIC2,
CDKN1A, IFIH1, SLC6A4, AR, HLA-DQA1, MYOC, PMP22, GSTT1, HLA-DQB1, SLCO1B1, CYP1A1, GSTP1, CDKN2A, GBA1, IRF6, TNFRSF11B, AIP, VCL, ADRB3, IL10, NFKBIL1, BMP4, CTSC, CARD8, NR3C1,
SLC40A1, NAMPT, F2, RHD, ENAM, IL18, NOS3, TBX22, SMN1, VEGFA, ATP13A2, ACE, CYP2C9, GANC, IL1RN, CHIT1, BCHE, PGR, MSH2, WNT3, MMP1, HBG1, IDO1, WRN, CYP21A2,
TP53, PON1, HLA-G, CXCL8, TNF, MMP20, ERBB2, ESR1, FTO, FCRL3, HLA-A, WFS1, APC, IL1A, ALAD, CASP1, IFNL3, CLEC4M, MMP12, THAP1, GCH1, MYBPC1, GLA, NEUROD1, PYGM,
F5, LEPR, DSG1, TFIP11, CFH, CCND1, MTHFD1
